Panel: Fetal anomalies (part 7 of 9)
Species: Homo sapiens
Database: PanelApp Australia gene panels (green: diagnostic grade; amber: borderline; red: low evidence)
Description: The Fetal Anomalies panel is intended to be used in the prenatal setting where multidisciplinary review (e.g. clinical geneticist, maternal-fetal medicine specialist, genetic pathologist, clinical scientist, paediatric subspecialist) considers a monogenic disorder is likely based on the presenting clinical features. It can also be used to direct analysis as part of fetal molecular autopsy. Common example clinical indications include: • Multiple structural anomalies • Suspected skeletal dysplasias (IUGR of placental origin should be excluded) • Large echogenic kidneys (in the absence of ureter or bladder outlet obstruction) • Major CNS abnormalities (excluding neural tube defects) • Multiple contractures (excluding isolated bilateral talipes) • Nuchal translucency of greater than 6.5mm plus another anomaly (that can include a minor finding) • Isolated non-immune fetal hydrops (detected at or after the routine 18-20-week scan in the second or third trimesters), defined as fluid/oedema in at least two compartments (e.g. skin, pleural, pericardial or ascites). Chromosomal microarray is strongly recommended prior to genomic testing. More targeted panels such as Hydrops, Ventriculomegaly, Arhthrogryposis are also available. This panel is based on a targeted virtual gene panel for developmental disorders developed by the PAGE (Prenatal Assessment of Genomes and Exomes) group, Lord et al 2019, and subsequent refinement by Genomics England/NHS Genomic Medicine Service. It incorporates panels used in the Melbourne Genomics Perinatal Molecular Autopsy study.

Genes on the panel, continued:
- RAB3GAP2: green, (biallelic; Warburg micro syndrome 2, MIM# 614225) PMID:23420520 PMID:20967465
- HNRNPK: green, (monoallelic; Au-Kline syndrome, MIM#616580) PMID:30998304 PMID:26173930
- SF3B2: green, (monoallelic; Craniofacial microsomia, MIM#164210) PMID:34344887
- PITX3: green, (monoallelic; Anterior segment dysgenesis 1, multiple subtypes, MIM# 107250; Cataract 11, multiple types, MIM# 610623) PMID:29405783
- LHX3: red, (biallelic; Pituitary hormone deficiency, combined, 3 (MIM#221750)) PMID:28302169
- SOX5: red, (monoallelic; Lamb-Shaffer syndrome, MIM#616803) PMID:31578471
- GON4L: green, (biallelic; Li-Takada-Miyake syndrome, MIM# 621212) PMID:39500882 PMID:21937992
- CEP164: green, (biallelic; Bardet-Biedl syndrome; Nephronophthisis 15, MIM# 614845) PMID:34132027 PMID:34013113
- ANKH: green, (monoallelic; Craniometaphyseal dysplasia, MIM#123000) PMID:11326272 PMID:20358596
- CNOT2: green, (monoallelic; Intellectual developmental disorder with nasal speech, dysmorphic facies, and variable skeletal anomalies 618608) PMID:31512373 PMID:31145527
- UBR1: green, (biallelic; Johanson-Blizzard syndrome (MIM#243800)) PMID:24599544
- SOX10: green, (monoallelic; PCWH syndrome (MIM#609136); Waardenburg syndrome, type 2E, with or without neurologic involvement (MIM#611584))
- GRIA3: amber, (x-linked; Intellectual developmental disorder, X-linked, syndromic, Wu type (MIM#300699)) PMID:32977175 PMID:17989220
- HECW2: red, (monoallelic; Neurodevelopmental disorder with hypotonia, seizures, and absent language (MIM#617268)) PMID:29807643 PMID:29395664
- SPEN: green, (monoallelic; Radio-Tartaglia syndrome - MIM#619312) PMID:33596411
- IFT172: green, (biallelic; Short-rib thoracic dysplasia 10 with or without polydactyly, MIM# 615630; Bardet-Biedl syndrome) PMID:24140113
- STAT5B: amber, (biallelic; Growth hormone insensitivity with immune dysregulation 1, autosomal recessive, MIM# 245590)
- RORA: amber, (monoallelic; Intellectual developmental disorder with or without epilepsy or cerebellar ataxia, MIM#618060) PMID:29656859
- COL25A1: green, (biallelic; Arthrogryposis multiplex congenita MONDO:0015168) PMID:35077597 PMID:26437029
- TCN2 (transcobalamin 2): red, (biallelic; Transcobalamin II deficiency, 275350) PMID:19373259 PMID:32841161
- NUF2: red, (monoallelic; Syndromic disease, MONDO:0002254; microcephaly) PMID:33721060
- KIFBP: green, (biallelic; Goldberg-Shprintzen megacolon syndrome, MIM# 609460) PMID:23427148 PMID:15883926
- ACSL4 (acyl-CoA synthetase long chain family member 4): green, (x-linked; Mental retardation, X-linked 63 , MIM#300387) PMID:12525535
- CCDC78 (coiled-coil domain containing 78): red, (monoallelic; Centronuclear myopathy 4, MIM#614807) PMID:22818856
- ESRP2: green, (monoallelic; Orofacial cleft MONDO:0000358, ESRP2-related) PMID:29805042 PMID:39179789
- UROS: green, (biallelic; Porphyria, congenital erythropoietic - MIM#263700; hydrops fetalis) PMID:34187847 PMID:34828434
- FLNA: green, (x-linked; Melnick-Needles syndrome, 309350; Otopalatodigital syndrome, type I 311300) PMID:30712878 PMID:28425981
- RNU4ATAC: green, (biallelic; RNU4ATAC spectrum disorder MONDO:0100558; Microcephalic osteodysplastic primordial dwarfism, type I, MIM#210710)
- INPP5E: green, (biallelic; Joubert syndrome 1, MIM# 213300; MONDO:0008944) PMID:19668216 PMID:32139166
- BMPER: green, (biallelic; Diaphanospondylodysostosis, MIM#608022) PMID:20869035 PMID:30006055
- EIF5A: green, (monoallelic; Faundes-Banka syndrome, MIM# 619376; Intellectual disability) PMID:33547280
- ERF: green, (monoallelic; Chitayat syndrome, MIM#617180; Craniosynostosis 4, MIM#600775) PMID:23354439 PMID:26097063
- GRHL2: amber, (both monoallelic and biallelic; Ectodermal dysplasia/short stature syndrome MIM#616029; Orofacial cleft, MONDO:0000358, GRHL2-related) PMID:27612988 PMID:19415813
- CFAP53: green, (biallelic; Heterotaxy, visceral, 6, autosomal recessive 614779) PMID:22577226 PMID:26531781
- BUB1B (BUB1 mitotic checkpoint serine/threonine kinase B): green, (biallelic; Mosaic variegated aneuploidy syndrome 1, MIM# 257300) PMID:18548531
- GPC6: green, (biallelic; Omodysplasia 1, OMIM:258315; Autosomal recessive omodysplasia, MONDO:0009779) PMID:19481194 PMID:32655339
- FOXF1: green, (monoallelic; Alveolar capillary dysplasia with misalignment of pulmonary veins, MIM# 265380) PMID:19500772 PMID:23505205
- SLC5A7: green, (biallelic; Congenital myasthenic syndrome 20, MONDO:0014939; Myasthenic syndrome, congenital, 20, presynaptic, OMIM:617143) PMID:27569547 PMID:31299140
- TAF1: green, (x-linked; Mental retardation, X-linked, syndromic 33, MIM# 300966) PMID:32396742 PMID:31646703
- NCAPD2 (non-SMC condensin I complex subunit D2): green, (biallelic; Microcephaly 21, primary, autosomal recessive; OMIM #617983) PMID:31056748 PMID:27737959
- TCOF1: green, (monoallelic; Treacher Collins syndrome 1, MIM# 154500)
- SMG9: green, (biallelic; Heart and brain malformation syndrome, MIM# 616920) PMID:31390136 PMID:27018474
- FANCI: green, (biallelic; Fanconi anaemia, complementation group I, MIM# 609053; MONDO:0012186) PMID:20301575 PMID:17452773
- NSRP1: green, (biallelic; Neurodevelopmental disorder, MONDO:0700092, NSRP1-related; Epilepsy) PMID:34385670
- KIF26B: red, (monoallelic; Multiple congenital anomalies MONDO:0019042, KIF26B-related) PMID:30151950
- HYCC1: green, (biallelic; Leukodystrophy, hypomyelinating, 5 MIM#610532) PMID:21911699 PMID:17928815
- LIAS: red, (biallelic; Hyperglycinemia, lactic acidosis, and seizures, MIM#614462) PMID:24334290 PMID:22152680
- MAML1: green, (monoallelic; Congenital heart disease, MONDO:0005453, MAML1-related) PMID:42246060 PMID:27997510
- LTBP2: red, (biallelic; Glaucoma 3, primary congenital, D 613086; Microspherophakia and/or megalocornea, with ectopia lentis and with or without secondary glaucoma, MIM# 251750) PMID:19656777 PMID:19361779
- NSD1: green, (monoallelic; Sotos syndrome 1, MIM# 117550) PMID:29966037
- NID1: green, (monoallelic; Dandy-Walker malformation and occipital cephalocele; Hydrocephalus with or without seizures) PMID:23674478 PMID:25558065
- ALG13: amber, (x-linked; Congenital disorder of glycosylation, type Is (MIM# 300884); Developmental and epileptic encephalopathy.) PMID:23033978 PMID:23934111
- EPG5: green, (biallelic; Vici syndrome, MIM# 242840) PMID:23222957 PMID:26917586
- PHF5A: green, (monoallelic; Neurodevelopmental disorder (MONDO#0700092), PHF5A-related) PMID:37422718
- PIGY: amber, (biallelic; Hyperphosphatasia with mental retardation syndrome 6, MIM# 616809) PMID:26293662
- MYH10: green, (monoallelic; AD complex neurodevelopmental disorder  with or without congenital anomalies (MONDO:0100465)) PMID:30712878 PMID:24825879
- PTF1A (pancreas associated transcription factor 1a): green, (biallelic; Pancreatic and cerebellar agenesis, MIM# 609069) PMID:21749365 PMID:10507728
- SCN5A (sodium voltage-gated channel alpha subunit 5): green, (monoallelic; Sudden infant death syndrome, susceptibility to - #272120; Long QT syndrome 3 - #603830) PMID:22064211 PMID:15184283
- TENT5A: green, (biallelic; Osteogenesis imperfecta, type 18, MONDO:0044329; Osteogenesis imperfecta, type XVIII, OMIM:617952) PMID:29358272
- AGRN: amber, (biallelic; Fetal akinesia deformation sequence (FADS)) PMID:31730230
- CDK6: amber, (biallelic; Microcephaly 12, primary, autosomal recessive, MIM#616080) PMID:23918663
- NOG: amber, (monoallelic; NOG-related symphalangism spectrum disorder MONDO:0100521) PMID:11846737 PMID:18440889
- NR2F2: green, (monoallelic; Congenital heart defects, multiple types, 4, MIM# 615779) PMID:29570242 PMID:29966037
- MAOA: red, (x-linked; Brunner syndrome, MIM# 300615) PMID:25807999 PMID:24169519
- CTC1: green, (biallelic; Cerebroretinal microangiopathy with calcifications and cysts, MIM# 612199) PMID:22267198
- YY1: green, (monoallelic; Gabriele-de Vries syndrome, OMIM #617557) PMID:28575647
- ANKRD26: red, (monoallelic; Thrombocytopaenia 2, MIM# 188000) PMID:21211618
- TMEM38B: green, (biallelic; Osteogenesis imperfecta, type XIV, OMIM:615066; Osteogenesis imperfecta type 14, MONDO:0014029)
- MOCS2: green, (biallelic; Molybdenum cofactor deficiency B (MIM#252160)) PMID:10053004 PMID:31848698
- DDB2: red, (biallelic; Xeroderma pigmentosum, group E, DDB-negative subtype MIM#278740) PMID:33544716 PMID:32457468
- SLC35C1 (solute carrier family 35 member C1): amber, (biallelic; Congenital disorder of glycosylation, type IIc, MIM# 266265, MONDO:0009953) PMID:11326279 PMID:12116250
- ALG11: amber, (biallelic; Congenital disorder of glycosylation, type Ip, MIM# 613661)
- LHX4: red, (monoallelic; Pituitary hormone deficiency, combined, 4, MIM#262700) PMID:11567216 PMID:18445675
- ZRSR2: green, (x-linked; Orofaciodigital syndrome XXI, MIM# 301132)
- PDE4D: green, (monoallelic; Acrodysostosis 2, with or without hormone resistance, MIM# 614613)
- WNT3: red, (biallelic; Tetra-amelia syndrome 1, OMIM #273395) PMID:18837045 PMID:16283889
- DNAH9: green, (biallelic; Ciliary dyskinesia, primary, 40, MIM# 618300) PMID:30471717 PMID:30471718
- HOXA11: amber, (monoallelic; Radioulnar synostosis with amegakaryocytic thrombocytopenia 1 , OMIM #605432)
- IFT27: green, (biallelic; Bardet-Biedl syndrome 19-MIM#615996) PMID:24488770 PMID:30761183
- GBA2: red, (biallelic; Spastic paraplegia 46, autosomal recessive, MIM#614409)
- MYL11: amber, (both monoallelic and biallelic; Distal arthrogryposis type 1C (DA1C), MIM#619110) PMID:32707087
- SPAG1: green, (biallelic; Ciliary dyskinesia, primary, 28 (MIM#615505)) PMID:24055112 PMID:32502479
- CDAN1 (codanin 1): green, (biallelic; Dyserythropoietic anemia, congenital, type Ia, OMIM#224120) PMID:30786798 PMID:29668551
- GDF3: red, (monoallelic; Microphthalmia with coloboma 6, OMIM #613703; Microphthalmia, isolated 7, OMIM # 613704)
- KCNK3: green, (monoallelic; Neurodevelopmental disorder, MONDO:0700092, KCNK3-related; developmental delay with sleep apnoea (DDSA)) PMID:36195757
- ELMO2: red, (biallelic; Vascular malformation, primary intraosseous, MIM#	606893)
- ELN: green, (monoallelic; Cutis laxa 123700; Supravalvar aortic stenosis 185500) PMID:27866049 PMID:31560829
- DNAAF11: green, (biallelic; Ciliary dyskinesia, primary, 19, MIM# 614935) PMID:23122589 PMID:23891469
- TNFRSF11A: green, (biallelic; Osteopetrosis, autosomal recessive 7 - MIM# 612301) PMID:18606301 PMID:32048120
- GNPNAT1 (glucosamine-phosphate N-acetyltransferase 1): green, (biallelic; Rhizomelic dysplasia, Ain-Naz type, MIM#619598) PMID:36097642 PMID:35427807
- GTPBP2: green, (biallelic; Jaberi-Elahi syndrome	MIM#617988) PMID:26675814 PMID:29449720
- FGF9 (fibroblast growth factor 9): green, (monoallelic; Multiple synostoses syndrome 3, OMIM # 612961; Craniosynostosis) PMID:33140402 PMID:28730625
- ALDH1A2: green, (biallelic; Diaphragmatic hernia 4, with cardiovascular defects, MIM# 620025) PMID:33565183 PMID:19886994
- EDNRA: green, (monoallelic; Mandibulofacial dysostosis with alopecia, MIM# 616367) PMID:25772936 PMID:27671791
- RLIM: green, (x-linked; Tonne-Kalscheuer syndrome, MIM# 300978) PMID:29728705 PMID:25735484
- ASL: red, (biallelic; Argininosuccinic aciduria, MIM#207900)
- TUSC3: red, (biallelic; Mental retardation, autosomal recessive 7, MIM# 611093, MONDO:0012615; TUSC3-CDG (Disorders of protein N-glycosylation)) PMID:18452889 PMID:18455129
- CBS: red, (biallelic; Homocystinuria, B6-responsive and nonresponsive types, MIM# 236200)
- DDX6: green, (monoallelic; Intellectual developmental disorder with impaired language and dysmorphic facies, MIM#618653) PMID:31422817
- TBL1X: red, (x-linked; Hypothyroidism, congenital, nongoitrous, 8 - MIM#301033) PMID:30591955 PMID:27603907
- GTPBP3: green, (biallelic; Combined oxidative phosphorylation deficiency 23 MIM#616198) PMID:34276756 PMID:25434004
- SYNGAP1: red, (monoallelic; Intellectual disability, autosomal dominant 5 (MIM # 612621)) PMID:26079862
- EDN1: amber, (biallelic; Auriculocondylar syndrome 3, MIM# 615706)
- IARS1: green, (biallelic; Growth retardation, impaired intellectual development, hypotonia, and hepatopathy, OMIM# 617093) PMID:27426735 PMID:27891590
- TUBB2B: green, (monoallelic; Cortical dysplasia, complex, with other brain malformations 7 MIM#610031) PMID:19465910 PMID:22333901
- ALDOA: red, (biallelic; Glycogen storage disease XII, MIM#611881)
- CRLF1: green, (biallelic; Cold-induced sweating syndrome 1, MIM#272430) PMID:12509788 PMID:17436251
- DENND5A: green, (biallelic; Developmental and epileptic encephalopathy, 49, MONDO:0015002; Developmental and epileptic encephalopathy 49, OMIM:617281) PMID:27431290 PMID:27866705
- TSFM: green, (biallelic; Combined oxidative phosphorylation deficiency 3, MIM#610505) PMID:31267352
- FKBP8: amber, (monoallelic; Spina bifida, MONDO:0008449) PMID:29261186 PMID:32969478
- COPB2: red, (both monoallelic and biallelic; Microcephaly 19, primary, autosomal recessive, MIM# 617800) PMID:29036432 PMID:34450031
- CEP63: amber, (biallelic; Seckel syndrome 6, OMIM:614728; Seckel syndrome 6, MONDO:0013871) PMID:21983783 PMID:26158450
- STAG2: green, (x-linked; Mullegama-Klein-Martinez syndrome, MIM#	301022; Holoprosencephaly 13, X-linked, MIM#	301043) PMID:29263825 PMID:28296084
- CSMD1: green, (biallelic; complex neurodevelopmental disorder MONDO:0100038)
- THAP4: red, (monoallelic; Congenital pulmonary airway malformation, MONDO:0016580, THAP4-related) PMID:40949908
- NPHP1: green, (biallelic; Joubert syndrome 4, MIM# 609583) PMID:15138899 PMID:32139166
- NBN: green, (biallelic; Nijmegen breakage syndrome, MIM# 251260) PMID:7545870 PMID:2421804
- MYLK: amber, (biallelic; Megacystis-microcolon-intestinal hypoperistalsis syndrome 1 MIM#249210) PMID:28602422
- IGF1: green, (both monoallelic and biallelic; Growth retardation with deafness and mental retardation due to IGF1 deficiency, MIM # 608747) PMID:8857020 PMID:15769976
- GNB1: green, (monoallelic; Intellectual developmental disorder, autosomal dominant 42, MIM# 616973; intellectual disability, autosomal dominant 42 MONDO:0014855) PMID:32134617 PMID:27108799
- COG1: green, (biallelic; Congenital disorder of glycosylation, type IIg, MIM# 611209) PMID:16537452 PMID:19008299
- PIK3C2A: green, (biallelic; Oculocerebrodental syndrome, MONDO:0034145; Oculoskeletodental syndrome, OMIM:618440) PMID:31034465
- COL1A1: green, (monoallelic; Caffey disease, MIM#114000; Ehlers-Danlos syndrome, arthrochalasia type, 1, MIM#130060) PMID:12362985 PMID:28956891
- FN1: amber, (monoallelic; Spondylometaphyseal dysplasia, corner fracture type (MIM#184255)) PMID:29100092 PMID:33605604
- ZSWIM6: green, (monoallelic; Acromelic frontonasal dysostosis (MIM#603671)) PMID:25105228 PMID:28213462
- GJA8 (gap junction protein alpha 8): green, (monoallelic; Cataract 1, multiple types, MIM# 116200; Microphthalmia) PMID:30498267 PMID:29464339
- ERCC6: green, (biallelic; Cockayne syndrome, type B, MIM#133540; Cerebrooculofacioskeletal syndrome 1, MIM#214150) PMID:20301516 PMID:20456449
- VIPAS39: green, (biallelic; Arthrogryposis, renal dysfunction, and cholestasis 2, OMIM #613404) PMID:20190753
- ERBB3: green, (biallelic; Lethal congenital contractural syndrome 2, MIM# 607598; Hirschsprung disease (HSCR, aganglionic megacolon) MIM#142623) PMID:31752936 PMID:17701904
- LAMC3: green, (biallelic; Cortical malformations, occipital, MIM#614115) PMID:33639934 PMID:21572413
- AFF4: green, (monoallelic; CHOPS syndrome, MIM#616368; MONDO:0014609) PMID:25730767 PMID:33248856
- TOMM7: green, (biallelic; Garg-Mishra progeroid syndrome, MIM# 620601) PMID:36299998 PMID:36282599
- DSG1: amber, (biallelic; Erythroderma, congenital, with palmoplantar keratoderma, hypotrichosis, and hyper IgE, AR (MIM#615508)) PMID:26288349 PMID:19558595
- KLHL41: green, (biallelic; Nemaline myopathy 9, MIM# 615731) PMID:24268659 PMID:30986853
- NFU1: red, (biallelic; Multiple mitochondrial dysfunctions syndrome 1, MIM# 605711) PMID:21944046 PMID:22077971
- SLC22A5: red, (biallelic; Carnitine deficiency, systemic primary, MIM#212140)
- STAMBP: green, (biallelic; Microcephaly-capillary malformation syndrome, MIM# 614261; MONDO:0013659) PMID:23542699 PMID:31638258
- NUAK2: amber, (biallelic; Anencephaly 2, OMIM #619452) PMID:22689267 PMID:32845958
- SEPTIN9 (septin 9): red, (monoallelic; Amyotrophy, hereditary neuralgic, MIM# 162100) PMID:16186812 PMID:19451530
- NSUN2: amber, (biallelic; Mental retardation, autosomal recessive 5, MIM# 611091) PMID:33084202 PMID:22541559
- DPH1: green, (biallelic; Developmental delay with short stature, dysmorphic facial features, and sparse hair, OMIM:616901) PMID:25558065 PMID:32732226
- FDXR: red, (biallelic; Auditory neuropathy and optic atrophy, MIM# 617717) PMID:30250212 PMID:28965846
- EXT2: green, (both monoallelic and biallelic; Seizures, scoliosis, and macrocephaly syndrome, MIM#616682; Exostoses, multiple, type 2, MIM# 133701) PMID:30288735 PMID:30075207
- PALB2: green, (biallelic; Fanconi anaemia, complementation group N, MIM# 610832)
- CTSD: green, (biallelic; Ceroid lipofuscinosis, neuronal, 10, MIM# 610127) PMID:1558577
- MECR: red, (biallelic; Dystonia, childhood-onset, with optic atrophy and basal ganglia abnormalities, MIM#	617282) PMID:27817865 PMID:33401012
- IRF6: green, (monoallelic; Popliteal pterygium syndrome 1MIM#119500; van der Woude syndrome MIM#119300)
- DUOX1: red, (both monoallelic and biallelic; congenital hypothyroidism, No OMIM #) PMID:29650690 PMID:34019632
- PARP6: green, (monoallelic; Intellectual disability; Epilepsy) PMID:34067418
- BMP3: amber, (monoallelic; coloboma, MONDO:0001476; microphthalmia, MONDO:0021129) PMID:35089417
- PLP1: red, (x-linked; Pelizaeus-Merzbacher disease MIM#312080; Spastic paraplegia 2, X-linked MIM#312920) PMID:20301361
- LMNA: green, (both monoallelic and biallelic; Restrictive dermopathy, lethal, MIM# 275210; Mandibuloacral dysplasia, MIM# 248370)
- PKD2 (polycystin 2, transient receptor potential cation channel): green, (both monoallelic and biallelic (but biallelic mutations cause a more severe disease form); Polycystic kidney disease 2, OMIM #613095) PMID:26139440
- TOR1A: green, (biallelic; Arthrogryposis multiplex congenita 5, OMIM:618947; Arthrogryposis multiplex congenita 5, MONDO:0100218) PMID:30244176 PMID:28516161
- CERS3: red, (biallelic; Ichthyosis, congenital, autosomal recessive 9, MIM# 615023) PMID:23754960 PMID:23549421
- MRAS: green, (monoallelic; Noonan syndrome 11, MONDO:0032786; Noonan syndrome 11, OMIM:618499) PMID:31108500 PMID:28289718
- MCF2: red, (x-linked; Perisylvian polymicrogyria) PMID:31846234
- VMA22: red, (biallelic; Congenital disorder of glycosylation, type IIo, MIM# 616828) PMID:26833332
- INSR: green, (biallelic; Leprechaunism, MIM# 246200)
- NDUFAF2: red, (biallelic; Mitochondrial complex I deficiency, nuclear type 10, MIM#618233) PMID:20571988
- HS2ST1: green, (biallelic; Neurofacioskeletal syndrome with or without renal agenesis-MIM#619194; multiple congenital anomalies) PMID:33159882
- CERT1 (ceramide transporter 1): red, (monoallelic; Neurodevelopmental disorder with hypotonia, speech delay, and dysmorphic facies (MIM#616351)) PMID:25533962
- UBA1: green, (x-linked; Spinal muscular atrophy, X-linked 2, infantile, MIM# 301830) PMID:18179898 PMID:32181232
- PLAA: green, (biallelic; Neurodevelopmental disorder with progressive microcephaly, spasticity, and brain anomalies, MIM# 617527) PMID:28007986 PMID:28413018
- PSMB8: red, (biallelic; Proteasome-associated autoinflammatory syndrome 1, MIM# 256040; MONDO:0054698) PMID:21129723 PMID:21881205
- PKD1: green, (both monoallelic and biallelic (but biallelic mutations cause a more severe disease form); Polycystic kidney disease 1, OMIM #173900) PMID:23624871 PMID:20558538
- GALNS: green, (biallelic; Mucopolysaccharidosis IVA, MIM# 253000; MONDO:0009659) PMID:9298823
- MFRP: red, (biallelic; Microphthalmia, isolated 5, MIM# 611040) PMID:17167404 PMID:18554571
- CLP1: green, (biallelic; Pontocerebellar hypoplasia, type 10, OMIM:615803; Pontocerebellar hypoplasia type 10, MONDO:0014349) PMID:24766809 PMID:29307788
- MAMLD1: green, (x-linked; Hypospadias 2 (MIM#300758)) PMID:26815876 PMID:31555317
- GUSB (glucuronidase beta): green, (biallelic; Mucopolysaccharidosis VII, MIM# 253220; MONDO:0009662)
- CDK10: green, (biallelic; Al Kaissi syndrome MIM#617694) PMID:28886341 PMID:34974531
- POGZ: green, (monoallelic; White-Sutton syndrome, MIM# 616364; MONDO:0014606) PMID:33098347 PMID:31782611
- ITGB4: green, (biallelic; Epidermolysis bullosa, junctional, with pyloric atresia MIM#226730)
- PIK3CA: green, (monoallelic; Megalencephaly-polymicrogyria-polydactyly-hydrocephalus syndrome 2, MIM# 615937) PMID:30712880 PMID:28425981
- CRTAP: green, (biallelic; Osteogenesis imperfecta, type VII, MIM# 610682) PMID:21955071 PMID:19846465
- RHEB: green, (monoallelic; Intellectual disability; Macrocephaly) PMID:29051493 PMID:31337748
- VEGFC: amber, (monoallelic; Lymphatic malformation 4, MIM# 615907)
- ARID1B: green, (monoallelic; Coffin-Siris syndrome 1, MIM 135900) PMID:25674384 PMID:30349098
- METTL23: red, (biallelic; Mental retardation, autosomal recessive 44 - #615942) PMID:32878022 PMID:32439618
- HSD17B4: green, (biallelic; D-bifunctional protein deficiency, AR (MIM#261515)) PMID:27790638
- SIL1: green, (biallelic; Marinesco-Sjogren syndrome, 248800) PMID:24176978 PMID:16282977
- ABCA12: green, (biallelic; Ichthyosis, congenital, autosomal recessive 4B (harlequin), MIM# 242500)
- NDUFS8: red, (biallelic; Mitochondrial complex I deficiency, nuclear type 2 MIM#618222) PMID:23430795 PMID:9837812
- DDX3X: green, (x-linked; Intellectual developmental disorder, X-linked, syndrome, Snijders Blok type MIM# 300958) PMID:30266093 PMID:26235985
- STX5: amber, (biallelic; congenital disorder of glycosylation MONDO#0015286, STX5-related) PMID:34711829
- BRAT1: green, (biallelic; Neurodevelopmental disorder with cerebellar atrophy and with or without seizures, MIM#618056; Rigidity and multifocal seizure syndrome, lethal neonatal, MIM# 61) PMID:23035047 PMID:26483087
- PAPSS2: green, (biallelic; Brachyolmia 4 with mild epiphyseal and metaphyseal changes MIM#612847) PMID:22791835 PMID:25594860
- PACS2: green, (monoallelic; Developmental and epileptic encephalopathy 66 - MIM#618067) PMID:34894068 PMID:34859793
- AP4S1: green, (biallelic; Spastic paraplegia 52, autosomal recessive, MIM# 614067) PMID:21620353 PMID:25552650
- MECOM: green, (monoallelic; Radioulnar synostosis with amegakaryocytic thrombocytopenia 2 MIM#616738) PMID:29146883 PMID:29519864
- NUDT2: green, (biallelic; Intellectual developmental disorder with or without peripheral neuropathy MIM#619844)
- FBXO11: red, (monoallelic; Intellectual developmental disorder with dysmorphic facies and behavioral abnormalities, MIM# 618089) PMID:30679813 PMID:30057029
- TBC1D32: green, (biallelic; Alsahan-Harris syndrome, MIM#621307; Orofaciodigital syndrome type IX, MIM#258865) PMID:31130284 PMID:32573025
- FREM1: green, (biallelic; Manitoba oculotrichoanal syndrome 248450; Bifid nose with or without anorectal and renal anomalies, MIM# 608980) PMID:32016392 PMID:21931569
- ACADS: red, (biallelic; Acyl-CoA dehydrogenase, short-chain, deficiency of, MIM# 201470)
- FLVCR2: green, (biallelic; Proliferative vasculopathy and hydranencephaly-hydrocephaly syndrome, MIM# 225790) PMID:30712878 PMID:20206334
- FLNB: green, (both monoallelic and biallelic; Larsen syndrome, MIM#150250; Atelosteogenesis, type I, MIM# 108720)
- GJA1: green, (both monoallelic and biallelic; Atrioventricular septal defect 3, MIM#600309; Craniometaphyseal dysplasia, autosomal recessive, MIM#218400)
- ARSB: green, (biallelic; Mucopolysaccharidosis type VI (Maroteaux-Lamy), MIM# 253200; MONDO:0009661) PMID:11668612 PMID:1301949
- KIF11 (kinesin family member 11): green, (monoallelic; Microcephaly with or without chorioretinopathy, lymphoedema, or mental retardation, MIM# 152950; MONDO:0007918) PMID:22284827 PMID:25115524
- ATR: green, (biallelic; Seckel syndrome 1, MONDO:0008869; Seckel syndrome 1, OMIM:210600) PMID:12640452 PMID:19620979
- DLL4: green, (monoallelic; Adams-Oliver syndrome 6, MIM#616589) PMID:26299364 PMID:33899511
- DPM1: green, (biallelic; Congenital disorder of glycosylation, type Ie, 608799) PMID:23856421 PMID:16641202
- SURF1: red, (biallelic; Mitochondrial complex IV deficiency, nuclear type 1 (MIM#220110)) PMID:23829769
- NUP107: green, (biallelic; Galloway-Mowat syndrome 7, MIM# 618348) PMID:28280135 PMID:28117080
- POLR1A: green, (monoallelic; Acrofacial dysostosis, Cincinnati type, OMIM:616462; Acrofacial dysostosis Cincinnati type, MONDO:0014651) PMID:25913037 PMID:28051070
- SGPL1: green, (biallelic; Sphingosine Phosphate Lyase Insufficiency Syndrome; RENI syndrome (MIM#617575)) PMID:28165343 PMID:33074640
- PIGA: green, (x-linked; Multiple congenital anomalies-hypotonia-seizures syndrome 2, MIM#300868) PMID:24706016 PMID:24259184
- EXT1: green, (monoallelic; Exostoses, multiple, type 1 133700; Multiple exostoses type I (Disorders of protein O-glycosylation, O-xylosylglycan synthesis deficiencies)) PMID:7550340 PMID:9521425
- SOX17: red, (monoallelic; Vesicoureteral reflux 3 MIM#613674; Pulmonary arterial hypertension) PMID:29650961 PMID:31406341
- RSPRY1: green, (biallelic; Spondyloepimetaphyseal dysplasia, Faden-Alkuraya type, MIM# 616723) PMID:26365341 PMID:30063090
- DVL3: green, (monoallelic; Robinow syndrome, autosomal dominant 3 MIM#616894) PMID:26924530
- PDIA6: green, (biallelic; multiple congenital anomalies, MONDO:0019042, PDIA6-related) PMID:40974269 PMID:35856135
- DDX11: green, (biallelic; Warsaw breakage syndrome, MONDO:0013252)
- GNAQ: red, (other; Sturge-Weber syndrome, somatic, mosaic, MIM#185300)
- IFT57: amber, (biallelic; Bardet-Bield syndrome; ciliopathy - MONDO:0005308, IFT57-related) PMID:40273360
- DAG1: amber, (biallelic; Muscular dystrophy-dystroglycanopathy (congenital with brain and eye anomalies), type A, 9 (MIM#616538)) PMID:25934851 PMID:24052401
- OTUD5: green, (x-linked; Multiple congenital anomalies-neurodevelopmental syndrome, X-linked, OMIM:301056) PMID:33523931 PMID:33131077
- TCTN3: green, (biallelic; Joubert syndrome 18, OMIM #614815; Orofaciodigital syndrome IV, OMIM #258860) PMID:22883145 PMID:25118024
- POLR1B: green, (monoallelic; Treacher-Collins syndrome type 4) PMID:31649276
- SNAPIN: green, (biallelic; Neurodevelopmental disorder with structural brain abnormalities and craniofacial abnormalities, MIM# 621393) PMID:40930097 PMID:26539891
- PRUNE1: green, (biallelic; Neurodevelopmental disorder with microcephaly, hypotonia, and variable brain anomalies, OMIM:617481; Neurodevelopmental disorder with microcephaly, hypotonia, a) PMID:33105479 PMID:28334956
- ADCY6 (adenylate cyclase 6): green, (biallelic; Lethal congenital contracture syndrome 8, MIM#616287; MONDO:0014570) PMID:24319099 PMID:26257172
- RASA1: green, (monoallelic; Capillary malformation-arteriovenous malformation 1, MIM# 608354) PMID:33461977 PMID:36980822
- SLC35D1: green, (biallelic; Schneckenbecken dysplasia 269250, MONDO:0010013; O-xylosyl/N-acetylgalactosaminylglycan synthesis deficiencies (Disorders of protein O-glycosylation)) PMID:17952091 PMID:19508970
- RRAS2: green, (monoallelic; Noonan syndrome 12, MONDO:0032839; Noonan syndrome 12, OMIM:618624) PMID:31130282
- SNAP29: green, (biallelic; CEDNIK syndrome, MONDO:0012290; Cerebral dysgenesis, neuropathy, ichthyosis, and palmoplantar keratoderma syndrome, OMIM:609528) PMID:28388629 PMID:21073448
- PRPS1: amber, (x-linked; Arts syndrome MIM#301835) PMID:32781272 PMID:24961627
- MNS1: green, (biallelic; Heterotaxy; male infertility) PMID:30148830
- FBN1: green, (monoallelic; Marfan syndrome, MIM# 154700) PMID:30266093 PMID:31829751
- RPL11: green, (monoallelic; Diamond-Blackfan anemia with cleft palate and abnormal thumbs; Diamond-Blackfan anaemia 7, MIM# 612562) PMID:19061985
- THSD1: green, (biallelic; Lymphatic malformation 13, MIM# 620244) PMID:33569873 PMID:27895300
- FGF4: amber, (biallelic; Jeune Syndrome, FGF4-related, MONDO:0018770) PMID:40259859
- RNF113A: green, (x-linked; Trichothiodystrophy 5, nonphotosensitive; OMIM #300953) PMID:31793730
- MMP15 (matrix metallopeptidase 15): amber, (biallelic; Congenital heart disease) PMID:33875846
- SLC12A6 (solute carrier family 12 member 6): green, (biallelic; Agenesis of the corpus callosum with peripheral neuropathy, MIM#218000) PMID:31439721 PMID:21628467
- SCN1B: red, (both monoallelic and biallelic; Epileptic encephalopathy, early infantile, 52, MIM#617350; Atrial fibrillation, familial, 13, MIM# 615377)
- SLC52A3: red, (biallelic; Brown-Vialetto-Van Laere syndrome 1 (MIM#211530)) PMID:29053833 PMID:29193829
- CDC45: green, (biallelic; Meier-Gorlin syndrome 7, MIM 617063) PMID:31474763 PMID:27374770
- MLC1 (modulator of VRAC current 1): green, (biallelic; Megalencephalic leukoencephalopathy with subcortical cysts (MIM#604004)) PMID:11254442 PMID:18757878
- EIF2B2: green, (biallelic; Leukoencephalopathy with vanishing white matter, MIM#603896; congenital cataract) PMID:30266093 PMID:28597716
- HCCS: green, (x-linked; Linear skin defects with multiple congenital anomalies 1, MIM# 309801) PMID:30266093
- FOXR1: red, (monoallelic; Postnatal microcephaly, progressive brain atrophy and global developmental delay) PMID:34723967
- SCO1: red, (biallelic; Mitochondrial complex IV deficiency, nuclear type 4, OMIM:619048) PMID:11013136 PMID:19295170
- KIF4A: green, (x-linked; Intellectual developmental disorder, X-linked 100	- OMIM# 300923; Hydrocephalus) PMID:24812067 PMID:34346154
- MAP3K7 (mitogen-activated protein kinase kinase kinase 7): green, (monoallelic; Cardiospondylocarpofacial syndrome, OMIM:157800; Frontometaphyseal dysplasia 2, MONDO:0014935) PMID:27426734 PMID:27426733
- ALDH18A1: green, (both monoallelic and biallelic (but biallelic mutations cause a more severe disease form); Cutis laxa, autosomal dominant 3, MIM# 616603; Cutis laxa, autosomal recessive, type IIIA, MIM# 219150) PMID:30071989 PMID:26320891
- HNF4A: green, (monoallelic; Fanconi renotubular syndrome 4, with maturity-onset diabetes of the young MIM#616026)
- PRF1: green, (biallelic; Aplastic anaemia - #609135; Haemophagocytic lymphohistiocytosis, familial, 2 - #603553) PMID:19595804 PMID:26199792
